Organism: Canis lupus familiaris
Source: Gene Ontology annotations
Aspect: biological process
Evidence codes: IEA electronic annotation

Genes annotated directly (1):
- MARCHF7 (membrane associated ring-CH-type finger 7): involved in, IEA

GO term: negative regulation of protein autoubiquitination
Any process that stops, prevents or reduces the frequency, rate or extent of protein autoubiquitination.
Identifier: GO:1905524
Synonyms: down regulation of protein auto-ubiquitination; down regulation of protein auto-ubiquitinylation; down regulation of protein autoubiquitination; down regulation of protein autoubiquitinylation; down regulation of protein self-ubiquitination; down regulation of protein self-ubiquitinylation
Parent terms: is a negative regulation of protein ubiquitination; is a regulation of protein autoubiquitination
Regulates: negatively regulates protein autoubiquitination
